TG(18:2(9Z,12Z)/18:1(11Z)/20:4(5Z,8Z,11Z,14Z))[iso6]
Homo sapiens, Harmonizome dataset HMDB Metabolites of Enzymes

Link: http://www.hmdb.ca/metabolites/HMDB10480
Set type: metabolite
Association: protein-metabolite associations by manual literature curation
Measurement: association by literature curation

Genes (26):
APOC2, CEL, CES1, DGAT1, DGAT2, GPAT3, LIPC, LIPE, LIPF, LIPG, LPL, MGLL, MOGAT1, MOGAT2, MOGAT3, MTTP, P4HB, PLB1, PLIN4, PNLIP, PNLIPRP1, PNLIPRP2, PNLIPRP3, PNPLA2, PNPLA3,
PNPLA4
